Widely patent sagittal suture
Homo sapiens, Human Phenotype Ontology gene annotations

The presence of a sagittal suture (the cranial suture that separates the left and right parietal bones) that is not ossified but rather wide open at an age when it is normally closed.

Identifier: HP:0005476
Parent terms: is a Abnormality of cranial sutures

Genes with this phenotype in their diseases (1):
- COL11A1 (collagen type XI alpha 1 chain): fibrochondrogenesis 1 (OMIM:228520)
